Organism: Homo sapiens
Source: Enrichr library Rummagene kinases
Set type: gene sets mined from supplementary tables of open-access papers
Resource: https://rummagene.com/

Genes (162):
ZNF91, ANXA9, BST2, TM4SF1, ALG13, POT1, IFITM3, GNL2, FASTKD1, INPP4B, QPRT, GDAP1, MYB, IFI27L2, KIF5C, GOLGA4, ID2, ASS1, ELOVL5, UBA3, SLC35A5, SAMHD1, DCAF6, IFIH1, FTO,
METTL3, IFI44, CBR4, IFI27L1, USP41P, OAS2, ELAPOR1, LSM7, ATP8B1, KCTD3, OAS1, PRKAR2B, IGF1R, SLC16A6, SGCG, TFPI, DLC1, MAFB, RSBN1, CYP26B1, PLBD1, COL9A3, SP100, JAK2, ATF1,
PRMT3, UTP14C, TDRD7, AGL, ABCA12, HERC6, AMIGO2, JMJD1C, ZNF493, PDZK1P1, LIN7C, SEC24D, IFT57, F12, RNF43, ARMCX3, SOX3, NPEPPS, WIPF1, RIGI, RPRD1A, TAP1, SLC26A2, IFIT1, IFI44L,
MINPP1, AUTS2, ACTR6, CASP8, GALC, ISG15, ZNF652, PDZK1, ELOVL6, ZNF107, MOCS2, TFPI2, ZNF729, POLI, MAN1A2, TTC39A, CETN3, AQR, MYBL1, IFIT1B, INSIG2, ANGEL2, GREB1, BAZ2B, ZNF600,
PRPF38B, IFI27, PDCD4, TRIM14, STXBP3, SP110, IRF7, NRIP1, NGLY1, UBE2L6, HSPA4L, ATF3, LPGAT1, BCL2, MYLK, SMPDL3A, OASL, SYCP2, MGP, LRIG1, ZNF208, APBB2, RASGRP1, MPDZ, ARMCX5,
INPP5F, PMS1, PTBP2, CHN1, PSPH, ZBTB10, ARMCX1, NPY1R, RHOBTB3, DDX60, TOP2B, ZNF99, MOCOS, OXSM, BLNK, RALGAPA1, RMND1, MTIF2, TAF2, TCF12, USP18, HIRA, SATB2, OAS3, FKTN,
IFITM1, SNX10, ASCL1, IFI35, ABLIM1, IRF9, LTN1, NOL8, SMAD7, UTP14A, NDUFAF1, EGR3

Gene set: PMC9283517-42003 2022 3654 MOESM4 ESM.xlsx-Data S7-Supplementary Data 7 Genes Downregulated With MEK Upregulation MAP2K7
Study: PMC9283517
